Organism: Mus musculus
Source: Rat Genome Database disease ontology annotations
Evidence codes: IEP expression pattern; IMP mutant phenotype; ISO sequence orthology

Genes annotated directly (34):
- Akr1c18 (aldo-keto reductase family 1, member C18): IEP PMID:1665987
- Atg2b (autophagy related 2B): ISO from CTD PMID:26280900
- Bcr (BCR activator of RhoGEF and GTPase): ISO from CTD PMID:22875613
- Calr (calreticulin): ISO from CTD PMID:29047144
- Cbl (Cbl proto-oncogene): ISO from ClinVar PMID:17446348; ISO PMID:22315494 | disease progression, IMP PMID:20951944; ISO PMID:19387008
- Cd36 (CD36 molecule): ISO PMID:12479587
- Dnmt3a (DNA methyltransferase 3A): ISO from ClinVar PMID:25363760
- Egr1 (early growth response 1): IMP PMID:17420284
- Etv6 (ets variant 6): ISO PMID:9044825
- F3 (coagulation factor III, tissue factor): treatment, ISO PMID:16959024
- Fgfr1 (fibroblast growth factor receptor 1): ISO PMID:12969958; ISO from CTD PMID:21936542 | treatment, ISO PMID:15448205
- Fgfr1op2 (FGFR1 oncogene partner 2): ISO from CTD PMID:22875613
- Flt3 (FMS-like tyrosine kinase 3): IMP PMID:17936561
- Gfi1 (growth factor independent 1 transcription repressor): IMP PMID:22932805
- Gfi1b (growth factor independent 1B): ISO PMID:19360458
- Gpx1 (glutathione peroxidase 1): ISO PMID:27077777
- Gskip (GSK3B interacting protein): ISO from CTD PMID:26280900
- Hspa5 (heat shock protein family A (Hsp70) member 5): IMP PMID:21937694
- Igf1r (insulin-like growth factor I receptor): ISO from CTD PMID:35568132
- Irf4 (interferon regulatory factor 4): IMP PMID:20585039
- Irf8 (interferon regulatory factor 8): IMP PMID:20585039
- Jak2 (Janus kinase 2): ISO from CTD PMID:22087750; ISO PMID:23845539 | severity, ISO PMID:15858187
- Kras (Kras proto-oncogene, GTPase): IMP PMID:21451123
- Mecom (MDS1 and EVI1 complex locus): ISO from CTD PMID:29047144; ISO PMID:9044825
- Mpl (Mpl proto-oncogene, thrombopoietin receptor): ISO from CTD PMID:29047144
- Mthfr (methylenetetrahydrofolate reductase): ISO PMID:23107469
- Npm1 (nucleophosmin 1): IMP PMID:23226219
- Nqo1 (NAD(P)H dehydrogenase, quinone 1): IMP PMID:18829548
- Nqo2 (N-ribosyldihydronicotinamide quinone reductase 2): IMP PMID:12351651
- Nras (Nras proto-oncogene, GTPase): disease progression, IMP PMID:21586752
- Runx1 (runt related transcription factor 1): IMP PMID:15784726
- Tert (telomerase reverse transcriptase): ISO from CTD PMID:29047144
- Trp53 (transformation related protein 53): ISO from CTD PMID:29370077
- Zmym2 (zinc finger, MYM-type 2): ISO from CTD PMID:22875613

Shown not to apply (1):
- Jak2 : no association, ISO PMID:23845539

Further genes annotated to more specific terms (254):
Abcb1a, Abcc2, Abcg2, Abl1, Ace, Afg2a, Agt, Aicda, Akap12, Akt1, Alb, Alkbh5, Alox5, Antxr2, Apoe, Arhgap26, Arid4a, Asxl1, Atm, Aurka, B2m, Bap1, Bard1, Bcl2, Bcl2l1,
Bcl2l10, Bcorl1, Birc5, Bmal1, Bmi1, Bnip3, Braf, Btg1, Ca9, Cad, Casp6, Cbx7, Ccl2, Ccn1, Ccnd1, Ccnd2, Ccnd3, Cd40, Cd40lg, Cd46, Cd86, Cdk4, Cdkn1b, Cdkn2a, Cdkn2b,
Cdkn2c, Cfhr1, Chek2, Chi3l1, Chordc1, Cpb2, Crbn, Crebbp, Crkl, Cry1, Cry2, Csf2, Csf3, Csf3r, Ctla4, Cux1, Cyp1a1, Cyp2c38, Cyp2c66, Cyp3a13, Ddx41, Dhodh, Dido1, Dis3, Dnmt1,
Dnmt3b, Dsg2, E2f1, Eif1ax, Elane, Eng, Ephx1, Epor, Erbb3, Ercc1, Ercc2, Erf, Esr2, Ezh2, Fas, Fasl, Fat1, Fcgr3, Fgf2, Fgfr3, Fgg, Flt3l, Fto, Gab2, Gata1,
Gata2, Gpx3, Gsr, Gstm1, Gstp1, Gstt1, H19, H1f4, H2-Aa, H2-Ab1, H2-Q1, H2ac8, H3c1, Hba-a1, Hbb-b1, Hdac4, Hes1, Hfe, Hk1, Hmmr, Hmox1, Hoxb9, Hras, Hspb1, Icam1,
Ifna2, Igf2r, Ikzf1, Il10, Il1a, Il1b, Il1rn, Il4ra, Il6, Il7r, Itpkb, Jak3, Kdm5c, Kdm6a, Kmt2a, Kmt2c, Lats1, Lig4, Lrrc56, Maf, Mapk14, Mcl1, Mdm2, Mefv, Met,
Mettl14, Mettl3, Mga, Mir150, Mir155, Mir17, Mir19a, Mir27a, Mir320, Mir92-1, Mlf1, Mpig6b, Mst1r, mt-Tk, Mtr, Mtrr, Muc1, Myb, Ncor2, Ncstn, Nf1, Nfkbia, Nono, Notch1, Notch2,
Nox1, Nuak1, Nup98, Parp1, Pdgfa, Pdgfb, Pdgfrb, Pecam1, Per1, Per2, Per3, Pf4, Pik3r2, Pml, Polr1g, Pon1, Ppp2r1a, Pramex1, Prmt5, Prtn3, Psors1c2, Pthlh, Ptpn11, Rac2, Ranbp2,
Rb1, Rbbp8, Rbp1, Rbsn, Recql4, Robo1, Rras, Rras2, Rxra, Samhd1, Setbp1, Sgk1, Sh2b3, Sipa1, Smad4, Sod2, Sparc, Spp1, Src, Srsf1, Stat5a, Tas2r103, Tcf3, Tcn2, Tet2,
Tet3, Tfrc, Tgfb1, Thpo, Tnf, Tnfrsf10b, Tnfrsf13b, Tnfrsf17, Tnfsf8, Trmt1, Tyms, Ulk4, Umps, Usp15, Vcam1, Vegfa, Vps45, Vwf, Wt1, Xdh, Xpo5, Xrcc1, Xrcc3, Xrcc4, Xrcc5,
Yap1, Ythdf1, Yy1, Zrsr2

Disease: myeloid neoplasm
A bone marrow cancer that is formed of any one of the bone marrow cells belonging to the granulocytic (neutrophil, eosinophil, basophil), monocytic/macrophage, erythroid, megakaryocytic and mast cell lineages.
Identifier: DOID:0070004
Synonyms: myeloid malignancy; myeloid tumor; myeloproliferative disorder; myeloproliferative disorders
Parent terms: is a bone marrow cancer
Child terms with annotated genes: chronic neutrophilic leukemia (1); erythroleukemia (13); myeloproliferative neoplasm (35); thrombocytosis (24); myelofibrosis (20); myelodysplastic/myeloproliferative neoplasm (28); chronic myeloid leukemia (84); Leukemoid Reaction (1); multiple myeloma (167)
